sulfur compound metabolic process
Nakaseomyces glabratus CBS 138, Gene Ontology annotations

The chemical reactions and pathways involving the nonmetallic element sulfur or compounds that contain sulfur, such as the amino acids methionine and cysteine or the tripeptide glutathione.

Identifier: GO:0006790
Synonyms: sulfur metabolism; sulphur metabolic process; sulphur metabolism
Parent terms: is a metabolic process
Child terms with annotated genes: sulfur amino acid metabolic process (11); sulfate assimilation (4); acyl-CoA metabolic process (7); glutathione metabolic process (4); biotin metabolic process (2); lipoate metabolic process (1); coenzyme A metabolic process (2); thiamine-containing compound metabolic process (6); sulfur compound biosynthetic process (17); sulfur compound catabolic process (1); thiazole metabolic process (1)
Aspect: biological process
Evidence codes: IEA electronic annotation

Genes annotated directly (1):
- MET22 (3'(2'),5'-bisphosphate nucleotidase): acts upstream of or within, IEA

Further genes annotated to more specific terms (34):
- CAGL0B02717g
- CAGL0B04059g
- CAGL0C03630g
- CAGL0C05071g
- CAGL0F08789g
- CAGL0I01276g
- CAGL0I07117g
- CAGL0I10923g
- CAGL0J08316g
- CAGL0K05665g
- CAGL0L00649g
- CAGL0L02321g
- CAGL0M00242g
- CAGL0M01166g
- CAGL0M06721g
- CBF1 (Cbf1p)
- DUG3 (glutamine amidotransferase subunit DUG3)
- ERG13 (hydroxymethylglutaryl-CoA synthase)
- GLO1 (lactoylglutathione lyase GLO1)
- GSH1 (glutamate--cysteine ligase)
- GSH2 (glutathione synthase)
- HMG1 (hydroxymethylglutaryl-CoA reductase (NADPH) HMG1)
- MET1 (uroporphyrinogen-III C-methyltransferase)
- MET12 (methylenetetrahydrofolate reductase (NAD(P)H) MET12)
- MET13 (methylenetetrahydrofolate reductase (NAD(P)H) MET13)
- MET15
- MET3 (sulfate adenylyltransferase)
- MET6 (5-methyltetrahydropteroyltriglutamate-homocysteine S-methyltransferase)
- PMU3 (phosphoglycerate mutase family protein)
- STR3 (cystathionine beta-lyase STR3)
- THI6 (bifunctional hydroxyethylthiazole kinase/thiamine-phosphate diphosphorylase)
- TRX2 (thioredoxin TRX2)
- VHR1
- VHT1
